microRNA: mmu-miR-7668-3p
Species: Mus musculus
Database: DIANA-TarBase v9

Targets supported by HITS-CLIP (52):
Med13 Chd8 Ccz1 Zfp800 Cecr2 Fbxo28 Epas1 Tasor Hbp1 Mphosph10 Elmo1 Lrp10 Larp1 Tcirg1 Tbc1d10c C1qbp Cited2 Rab33b Pptc7 Wnk1 Nvl Lrrc59 Eif3g Rftn1 Chd7
Gvin1 Herc2 Fbxo45 Lrrc8a Gigyf1 Pdik1l Clasp1 Sos1 Ahnak Eno1 Bmf Cd69 Ppp4r1 Senp6 Tbl2 Ifngr2 Gm28035 Met Rad50 Mars1 Suz12 Mob4 Tpm3 Trip10 Hyou1
D17H6S53E Runx1
